# MEIS1 26923725 Chip-Seq HEMOGENIC-ENDOTHELIUM Mouse

Organism: Mus musculus
Source: Enrichr library ChEA 2022
Set type: target genes near binding peaks of a transcription factor in ChIP experiments
Resource: https://maayanlab.cloud/chea3/

Genes (899):
Prim2 Ppp2r1b Katnal1 Trpc7 Gpm6a Cox17 Agk Tnfaip2 Mycbpap Rbp1 Cpm Kdm4a Tnfsf15 Crebl2 Prlhr Slc4a10 Lhx8 Irx6 Runx1 Raly Itgb3 Klhl36 Cd47 Megf6 Ggct
S100a3 Ly86 Bub3 Cln8 Gatad2b Ppp1cb Elmo2 Trpm3 Nmbr Ahi1 Eif4e Ptk2 Cdh5 Oca2 Barhl1 Trio Chrna7 Kcnk12 Hecw2 Cdh23 Kctd13 Galr3 Bpgm Dlgap2 Ralgapa2
Wwp2 Lepr Sfmbt2 Vwc2l Tbc1d21 Iqsec3 Tbc1d1 Fn1 Hexb Trib1 Cd180 Helt Sgcz Rbm19 Kctd15 Pax4 Spns1 Inpp5f Actr3 Clec4f Rac1 Snx8 Diras2 Tmem38a St3gal1
Dll3 Wnt2 Sema6d Slc12a7 Galnt2 Zmynd11 Dnajc10 Fmnl2 Ldlr Bmp2 Ncald Jarid2 Rnf133 Mcf2l Pcdhga9 Trim38 Lrig1 Scrn2 Rcor1 Sox17 Col22a1 Rspo2 Grsf1 Cyld Phf20
Ptn Chn2 Arsi Slc15a1 Psmg2 Dcp1a Aco1 Chn1 Grhl3 Ctnna3 Grem1 Msh6 Id3 Ttll5 Blk Irx5 Pthlh Sfrp1 Spock3 Snx11 Commd1 Ino80d Safb2 Minpp1 Fam53a
Hsbp1 Scgn Baiap2 Traf3 Ccdc141 Atf7ip Slc22a12 Cnpy3 Grb7 Ralyl Wdr7 Opa1 Eid1 Atp9a Tjp2 Mex3c Ccdc90b Helz Prpf18 Ryr2 Pygo1 Klhdc7a Mphosph6 Grm4 Mab21l2
Gstm5 Tbc1d30 Flii Irf2 Ptges3 Lypd6b Ctsk Tial1 Tbc1d22a Snx29 Bmp6 Gcm2 Fbxo8 Myh14 Gaa Ephb4 Plekho1 Tsku Med4 Cdh2 Enpp6 Slc10a2 Ap4s1 Hoxb1 Ankrd69
B3gat2 Unc5b Wdr36 Cacna1a Limk1 Asgr2 Pabpc4l Isl1 Ido2 Fam47e Tab2 Dtna Pxdn Rxra Papolb Hey1 Dleu7 Card11 Myof Ankrd50 Foxp1 Setd3 Auh Gm2a Dpt
Evi5l Mctp2 Ddr2 Fam171b Letm2 Cadm4 Dlgap1 Hlx Vdr Hsfy2 Frmd4b Hip1 Tbc1d4 Hif1an Gria1 Nup35 Ctcf Acad10 Rps4l Slc38a2 Pax5 Ttll11 Vps53 Galm Bambi
Nedd8 Sdk1 Mlc1 Fras1 Metap2 Tbx5 Nin Cdkn2aip Sspn Tbx15 Flt1 Fat1 Rbms3 Cacng4 Tmed10 Rpl38 Btbd9 Nedd1 Tie1 Paqr7 Cubn Dgkg Fbxo4 Tmem232 Dhx35
Smc3 Msr1 Cpxm2 Armc6 Maml3 Tank Zdhhc19 Ghitm Il15 Polr3g Ube2e2 Ttc8 Slc45a4 Six4 Kcnd3 Tom1l2 Akap1 Gsg1l Kif18b Ern1 Csmd1 Tsc22d1 Pwwp2a Oat Styxl1
Fgf9 Olig1 Fnbp1l Fank1 Cdh26 Tmem132d Sox4 Dock9 Klhl2 Pdlim1 Ric8b Slc13a5 Pde11a Sema7a Zfat Asah2 Hapln1 Katnal2 Tox3 Spaca3 Cyp17a1 Hnf4g Uimc1 Trim25 Ahcyl2
Mall Gbe1 Tcerg1l Triml1 Bace2 Map3k8 Pom121l12 Lrrtm1 Golph3 Tuba1c Smug1 Nuf2 Cpne8 Terf2ip Elovl4 Etfa Ift88 Myh11 Allc Tmem135 Nqo2 Cxxc4 Nfasc Rhou Slc45a1
Dpf3 Shisa9 Adcy5 Alkbh5 Dmrt1 Atg5 Lbp Uaca St6galnac5 Arhgap40 Srgap2 Eif4g1 Stk38 Mtus1 Atxn1 Nr5a1 Paqr6 Ube2c Dlg5 Azi2 Kcnma1 Abcg4 Nell1 Gabra5 Ehd4
Sp140 Zmynd8 Uncx Kcnj15 Abtb1 Nckap1l Igf2bp1 Noc3l Tbc1d2b Rybp Spred2 Pla2g5 Suz12 Srgap3 Fanca Vdac2 Kank1 Vamp3 Syngr1 Dusp26 Tmem72 Unc5d Zbtb16 Snap47 Mrpl1
Arhgap12 Prss38 Bdkrb1 Sorl1 Grifin Ptpru Trub1 Slit3 Rab19 Ncs1 Chst8 Pbx1 Klhl25 Cdh20 Lrfn1 Ier2 Nmur2 Fbxl22 Ush2a Ankdd1b Kctd11 Etaa1 Glrx3 Rbpms Kcne4
Stk31 Tcf25 Cpe Sorbs3 Susd5 Nav2 Podxl Inpp4b Prdm2 Ttc9b Vwa5b1 Itga11 Tbx1 Aldh2 Mrps6 Adrb1 Clip4 Satb1 Alg11 Srebf1 Psmc4 N4bp2 Syt12 Cyba Ephb2
Hmgcll1 Catsperb Birc6 Eif2b2 Setdb1 Tnip2 Itpr2 Ubtd2 Plce1 Ykt6 Hnrnpd Bfsp2 Larp1 Thsd7b Rpusd4 Hnrnpa3 Ppp1r15b Mat2b Mvd Incenp Zfp42 Cyth1 Ankrd11 Fam20c Eif3h
Trim36 Bri3 Ogfrl1 Slc46a2 Srp19 Rab11a Ing2 Ada Crim1 Mgmt Ddr1 Ube3a Spry4 Lyg2 Tgfb2 Htr7 Sla Meaf6 Mapk8ip2 Vdac3 Ppp2r5e Tmem106b Olfml2b Chst1 Cacng3
Fli1 Dmc1 Ramp1 Cntnap4 Psmg3 Rab43 Smg7 Wwox Pskh1 Fcho1 Gjb5 Odf2 Cse1l Lysmd2 Ankrd24 Mafg Nsun7 Kcnk2 Crabp2 Agap3 Ctnna2 Actbl2 Armc1 Oxr1 Cdh11
C8g Med27 Ivd Alg10 Lsm3 Dnajb5 Ryr3 Casq2 Cpsf2 Zfpm1 Oprm1 Mmd2 Psat1 Ttc33 Aadat Papola Tnfaip1 Cntnap2 Cdc14b Apob Cpeb4 Acaca Umod Foxl1 Mcph1
Igfbp3 Zic4 Map3k7 F7 Creb3l2 Cdkn2b Il10ra Asb6 Irx4 Amfr Col8a2 Stag1 Ephb1 Gfra2 Ptprm Cd27 Prdm11 Ipmk Fosl2 Myb Golga7 Spata18 Cidea Vti1a Nsg2
Ajap1 Rab18 Nrip1 Lrrc49 Pde4dip Fdx1 Nxph3 Ctnnd2 Lemd2 Foxn4 Eif4e3 Mta3 Tspan15 Ripk2 Lrrn2 Hs1bp3 Mal Cabyr Psmg4 Mavs Rexo4 Gimap5 Rbm38 Edn2 Coro2b
Unc80 Lamc2 Tpd52 Fzd3 Cd3e Pnma1 Accs Capg Adam7 Sertad2 Dpysl3 Cmklr1 Bnip2 Sla2 Setd4 Rcan1 Alx4 Mnd1 Triobp Sgpl1 Celf4 Wdr5 Pik3c3 Bcor Commd2
Zbtb9 Tspo Sdr42e1 Commd8 Ccdc126 Slc4a3 A1cf Nkd1 Pld1 Brdt Slc39a8 Otx1 Zfand3 Gna11 Syt4 Chchd6 Arhgef11 Ggta1 Chmp6 Agpat4 Egflam Ntm Dennd4c Trpc6 Rai1
Hinfp Vangl1 Cyp26b1 Thy1 Nfatc2 Sash1 Pmpca Cdh13 Psph Gypa Chka Pik3r1 Fbxo25 Bmper Tmem106c Fbxo33 Pla2g4b Nans Chd3 Stx6 Pdc Htt Irf2bp1 Grik4 Kif13a
Fam181b Krt18 Arhgap32 Pard6g Gmpr Arid5a Pax1 Nrp2 Psmd1 Wnt5a Smpd4 Clec18a Adam29 Scube3 Zp3 Znrf2 Trmu Fgfr2 Etv6 Wscd2 Snrk Myom2 Akt3 Foxd4 Rsrc1
Zdhhc12 Pax3 Ext2 Dock8 Fgf20 Rc3h1 Fyn Meis2 Banp Dennd4b Ldb2 Kcnmb1 Dnajb9 Zfp36l2 Prpf40a Pcgf6 Arhgef10l Gng7 Map1lc3a Ndufv3 Erg Mc2r Tesk1 Drd2 Dennd4a
Grb2 Grm7 Sik1 Zbtb7c Secisbp2 G6pc3 Tshz3 Tnik Hmgn5 Nfil3 Tes Vegfa St8sia4 Hrh2 Fhod3 Rbp7 Mms19 Anxa2 Jag1 Aplnr Phkb Gse1 Ankrd33 Plxna4 Trpv1
Ptprs Bmp4 Zfyve1 Snai1 Arid5b Mansc1 Rps24 L3mbtl3 Bcat1 Tcfl5 Iqsec1 Sfrp5 Cbln1 Rpl22l1 Zfhx3 Lect2 Onecut3 Got2 Ntf3 Dcaf8 Irx3 Pou4f1 Cyp11b1 Baz2a Gpx6
Kcng4 Edn3 Rsrc2 Lrrc20 Liph Grip1 Tle3 Gadl1 Thap1 Sh3bp4 Efna5 Adora2b Cog6 Zmym5 Tgif1 Lpar2 Rgma Tns3 Trim62 Fstl4 Cadm1 Tm6sf1 Jph3 Pde5a Igfals
Elk3 Lss Psmd7 Mapk8ip3 Ubr7 Ascc1 Fgfr1op2 Bcl11b Mki67 Eif4g3 Smad7 Slc41a2 Habp2 Nmt2 Ubl3 Snurf Bmp5 Abcc5 Tdrd3 Cdh6 Myct1 Nrsn1 Gsto1 Celf2 Wdsub1
Anks1b Hacl1 Ptprg Mxd4 Herc1 Tns1 Exog Barx2 Plbd2 Rab30 Hsd17b13 Pla2g4a Gpr26 Ift140 Emcn Slc38a8 Cacng5 Foxk1 Rps13 Ube2g1 Klhl17 Ipo5 Chd6 Iqcj Nsf
Hemk2 Lrrtm3 Rora Crb2 Fstl5 Arhgef10 Ankhd1 Abcc12 Glt1d1 Fancc Cd109 Disc1 Rfxap Dusp6 Tpra1 Fbxo16 Bbs4 Hsd17b2 Tmod2 Adamts10 Riok2 Sh3rf3 Spata19 Masp1 Kdm1a
Myo16 Xkr5 Cdc5l Ttn Cybrd1 Acsl6 Ablim2 Capzb Rfx3 Sik3 Rps6ka4 Pde6d Psmc2 Fmo1 Calb1 Aurkc Mccc2 Slco3a1 Satb2 Fbxo21 Psd3 Cmc1 Hs3st2 Plcg2 Col5a1
Begain Kcnt2 Pecam1 Dscam Hook2 Map3k6 Gpr158 Slc7a14 Tmem65 Srprb Maf Por Vip Wdr41 Chd2 Slc44a5 Slc46a3 Fam107b Ahr Stox1 Mycn Plat Adck5 Ccr6

Study: PMID:26923725
